Curated Gene Ontology annotations of one organism
Evidence codes: ISS sequence or structural similarity

mitochondrial inner membrane (cellular component, GO:0005743)
- MT-CO3 (Cytochrome c oxidase subunit 3): located in, ISS
- MT-CYB (Cytochrome b): located in, ISS

respiratory chain complex IV (cellular component, GO:0045277)
- MT-CO3: part of, ISS

cytochrome-c oxidase activity (molecular function, GO:0004129)
- MT-CO3: enables, ISS

respiratory chain complex IV assembly (biological process, GO:0008535)
- MT-CO3: involved in, ISS

Organism: Tragelaphus spekii
